# PMC10363146-41598 2023 38681 MOESM1 ESM.pdf-398-CCDC79 TERB1

Organism: Homo sapiens
Source: Enrichr library Rummagene transcription factors
Set type: gene sets mined from supplementary tables of open-access papers
Resource: https://rummagene.com/

Genes (27):
ART5, BCL6, BMP2K, CDV3, CEP170, DNMT3B, EXOSC10, GABPB2, HTR1F, IFTAP, KLF6, LIPI, MEP1B, OR4F17, OR4F4, OR4F5, PGD, PSMB2, PTP4A1, RFX6, RNF150, SEMA3B, SLC22A10, SLC22A25, SLC22A9,
SOCS3, SPATS1

Study: PMC10363146
